SGK3 (Homo sapiens): relations recorded in MSigDB transcription factor motif sets

SGK3 has its expression controlled by CDC5L; FOXA1; FOXC1; JUN; LEF1; MEIS1; POU1F1; POU3F2; SP1; TCF4; ZEB1.